Organism: Xenopus tropicalis
Source: Gene Ontology annotations
Aspect: molecular function
Evidence codes: IEA electronic annotation; ISS sequence or structural similarity

Genes annotated directly (2):
- mbtd1 (mbt domain containing 1): enables, ISS
- tp53bp1 (tumor protein p53 binding protein 1): enables, IEA

GO term: histone H4K20me2 reader activity
A histone reader that recognizes a histone H4 dimethylated at lysine 20.
Identifier: GO:0140005
Parent terms: is a histone H4 reader activity
